Organism: Homo sapiens
Source: miEAA, miRPathDB GO Biological process mature

microRNAs (23):
- hsa-miR-513a-3p
- hsa-miR-429
- hsa-miR-27a-3p
- hsa-miR-30a-3p
- hsa-miR-148a-3p
- hsa-miR-26a-5p
- hsa-miR-92a-3p
- hsa-miR-3606-3p
- hsa-miR-513c-3p
- hsa-miR-106b-5p
- hsa-miR-21-5p
- hsa-miR-193a-3p
- hsa-miR-125a-5p
- hsa-miR-34a-5p
- hsa-miR-205-5p
- hsa-miR-214-3p
- hsa-miR-221-3p
- hsa-miR-29b-3p
- hsa-miR-15a-5p
- hsa-miR-193b-3p
- hsa-miR-33b-5p
- hsa-miR-30e-3p
- hsa-miR-29a-3p

microRNA set: positive regulation of mitochondrial membrane permeability
